Structure: right atrium auricular region endocardial lining
Species: Mus musculus
Database: Alliance of Genome Resources curated wild-type expression
Identifier: EMAPA:17323
Parent terms: is a right atrium endocardial lining; is a atrium auricular region endocardial lining; part of right atrium auricular region
Aspect: anatomical structure

Genes expressed here (4):
- Tll1 (tolloid-like): (TS21, RNA in situ) PMID:10331975; (TS19, RNA in situ) PMID:10331975
- Nrp1 (neuropilin 1): (TS20, immunohistochemistry) PMID:8575331
- Kdr (kinase insert domain protein receptor): (TS20, RNA in situ) PMID:8287798
- Nrg1 (neuregulin 1): (TS23, RNA in situ) PMID:9342050; (TS26, RNA in situ) PMID:9342050
